Prochlorococcus marinus str. NATL2A: curated Gene Ontology annotations
Source: UniProt-GOA
Evidence codes: ISS sequence or structural similarity

protein homodimerization activity (molecular function, GO:0042803)
- hemF (Oxygen-dependent coproporphyrinogen-III oxidase): enables, ISS

transaldolase activity (molecular function, GO:0004801)
- tal (Transaldolase): enables, ISS

plasma membrane-derived thylakoid membrane (cellular component, GO:0031676)
- pcbB (Divinyl chlorophyll a/b light-harvesting protein PcbB): located in, ISS
- pcbC (Divinyl chlorophyll a/b light-harvesting protein PcbC): located in, ISS
- pcbE (Divinyl chlorophyll a/b light-harvesting protein PcbE): located in, ISS
- pcbF (Divinyl chlorophyll a/b light-harvesting protein PcbF): located in, ISS
- pcbA (Divinyl chlorophyll a/b light-harvesting protein PcbA): located in, ISS
- pcbG (Divinyl chlorophyll a/b light-harvesting protein PcbG): located in, ISS
- pcbD (Divinyl chlorophyll a/b light-harvesting protein PcbD): located in, ISS
